GO term: glycerol-3-phosphate metabolic process
Species: Schizosaccharomyces pombe
Database: Gene Ontology annotations
Description: The chemical reactions and pathways involving glycerol-3-phosphate, a phosphoric monoester of glycerol.
Identifier: GO:0006072
Synonyms: glycerol-3-phosphate metabolism
Parent terms: is a alditol phosphate metabolic process
Child terms with annotated genes: glycerol-3-phosphate catabolic process (2)
Aspect: biological process
Evidence codes: IBA biological aspect of ancestor; IEA electronic annotation

Genes annotated directly (3):
- gut2 (glycerol-3-phosphate dehydrogenase Gut2): involved in, IEA; IBA
- gpd2 (glycerol-3-phosphate dehydrogenase Gpd2): involved in, IEA; IBA
- gpd1 (glycerol-3-phosphate dehydrogenase Gpd1): involved in, IEA; IBA
